ZNF714 (zinc finger protein 714)
Homo sapiens, ChEA3 tissue library, prostate

Content: genes co-expressed with the factor in samples of this tissue

Co-expressed genes (300):
ZNF100, ZNF107, LYRM7, ZFP30, ZNF678, DTWD2, GTPBP10, ZNF254, CFAP97, LRRC58, HOOK1, LRRC37A9P, PDP2, ICE2, ZNF85, EFCAB11, MCPH1, CEP78, TBL1XR1, SGK3, RSRC1, ZNF542P, THAP5, RPGRIP1L, RP11-313J2.1,
BRCA2, DBT, CPSF2, ZNF829, ZNF708, SCO1, METTL2B, ZNF573, ATAD5, ZNF480, ZNF682, ZNF566, ZNF273, XPNPEP3, SFXN2, SMCHD1, ZNF595, CEP295, ZNF675, ZNF121, PDS5B, ESCO2, ZNF260, PTGR2, ZNF320,
UBE3A, KLHL23, C17orf75, TBC1D30, INIP, XIAP, ZNF726, SCAI, CMC2, ZNF138, SLC16A10, MMS22L, XRCC2, ZNF850, CFAP92, VASH2, KRIT1, PCBD2, PDE12, CEP70, RPL7L1, PAXIP1, DIS3L, ERI2, ERCC4,
FAIM, ZRANB3, TMED8, ZNF268, SP4, NUFIP2, MMACHC, ARHGEF26, GSTCD, ZFYVE16, ZNF431, RPS6KA6, MTPAP, EHF, DNAL1, MAPDA, ZNF570, ZNF426, DNAJC22, ZNF568, MTFMT, MRRF, ZNF43, CNKSR2, ZNF567,
ZNF544, ZNF148, FANCD2, GTF2H2C, ZNF766, NVL, ZNF396, CCSAP, ZNF195, SLC12A8, USP37, CCDC112, SPC24, CEP152, IYD, GCFC2, PANK1, MFN1, ZNF780B, TMEM192, MTX3, PUS7L, ZNF780A, TTC21B, SVIP,
ESYT3, ALG10B, CTDSPL2, TFAP4, ANGEL2, CEP57L1, MRPL42, RBM41, ARID2, DR1, CUL5, ZNF101, SCAF11, SSX2IP, ALDH6A1, RNFT2, ANKRD20A8P, DGKB, ZNF674, DCP2, ZNF527, ZBTB37, ZBTB24, PPP3CA, TYRO3,
DHODH, MYCBP2, MCTP2, PBRM1, METTL8, ZNF583, ZNF382, VHL, HLTF, RP11-341D18.2, SEC23IP, TBC1D24, ZFP82, METTL16, TOR1AIP2, KCTD20, BRCA1, BDH1, DRC9, DPH6, SLC33A1, EPB41, RFC3, MRE11, DHX36,
FEM1A, MDM2, VKORC1L1, ZNF639, TRIM59, PRKACB, GTF2A1, SASS6, RAD51C, BAZ1B, LIN54, FZD3, GTF2H2, APOOL, SCLY, TMEM97, SLC25A40, SMAD5, CYP4V2, DLEU1, ZNF736, ETFBKMT, CPAP, SLC35D4, NCBP3,
TADA2A, DISP2, MLH3, ZNF546, ZNF738, PDHX, CDK14, CILK1, DHFR, ZNF808, PCLAF, STXBP5L, KLHL35, CHORDC1, RP11-566K19.8, HAUS3, ZNF253, RSBN1L, RPP14, LIN52, ZDHHC20, KRABD2, POLR2D, GINS1, SPRYD4,
GEN1, ZNF557, NDUFV3, POMK, CCDC138, HAUS6, ZNF430, ZNF724, SPPL2A, DBF4, ZNF124, FOXRED2, HIP1, DDX52, LRTOMT, PIGP, ANK3, TRPM7, FAM185A, ZNF799, TANC1, HMMR, GPATCH2, SETD7, ZNF644,
MANSC1, EXOSC6, ZNF93, FBXO22, ZNF284, CNOT7, COX18, ZNF302, SETDB2, AGGF1, ZBTB8A, NSD1, PTCD2, CCP110, SUV39H2, CNTLN, ZNF3, PAAF1, NUP43, DCAF6, SAR1B, EIF4E, CEP97, PRDM15, KRABD5,
HYKK, POLQ, PIGX, ZNF529, MRS2, BCLAF1, SPC25, PLEKHD1, ARSG, ZYG11B, DDX6, KRR1, LEO1, HERC2P4, IREB2, ZNF551, CENPU, POU2F1, ZNF490, CHEK2, ZNF887P, PPP2R5C, NXPE3, THUMPD1, NLGN1
